# Dark zone Follicular dendritic cell (DC-FDC), Undefined

Organism: Mus musculus
Source: CellMarker 2.0
Tissue: Undefined
Condition: normal

Marker genes (2):
- Cxcl12 (C-X-C motif chemokine ligand 12): experiment (PMID 34046914)
- Pdlim3 (PDZ and LIM domain 3): experiment (PMID 34046914)

Papers: Differentiation and activation of fibroblastic reticular cell. Immunological reviews 2021 (PMID 34046914)
